negative regulation of inflammatory response
Canis lupus familiaris, Gene Ontology annotations

Any process that stops, prevents, or reduces the frequency, rate or extent of the inflammatory response.

Identifier: GO:0050728
Synonyms: anti-inflammatory response; down regulation of inflammatory response; down-regulation of inflammatory response; downregulation of inflammatory response
Parent terms: is a negative regulation of defense response; is a negative regulation of response to external stimulus; is a regulation of inflammatory response
Regulates: negatively regulates inflammatory response
Child terms with annotated genes: negative regulation of acute inflammatory response (3); negative regulation of inflammatory response to antigenic stimulus (4); negative regulation of respiratory burst involved in inflammatory response (1); negative regulation of inflammatory response to wounding (4); negative regulation of neuroinflammatory response (8)
Aspect: biological process
Evidence codes: IBA biological aspect of ancestor; IEA electronic annotation; ISS sequence or structural similarity

Genes annotated directly (3):
- GHRL (ghrelin and obestatin prepropeptide): involved in, ISS; IEA
- IL10 (interleukin 10): involved in, ISS; IBA
- PROC (protein C, inactivator of coagulation factors Va and VIIIa): involved in, ISS; IEA

Genes annotated directly: involved in, IEA (44):
AHR ALOX5 AOAH APOA1 APOE ARNT C1QTNF3 CDH5 CLEC12A FFAR4 FPR2 GATA3 GBA1 GPER1 GPS2 IL10RA IL13 IL22RA1 ISL1 LOC102157101 LPCAT3 MACIR MEFV MFHAS1 MVK
NFATC1 NLRP12 NR1D1 NR1D2 NR1H3 NR4A3 PPARA PPARD PPARG PPP1R13L PRKCD PTGER4 RORA SMPDL3B SOCS5 TRIM45 TRIM65 UBAC2 VPS35

Genes annotated directly: involved in, IBA; IEA (13):
- C15orf39
- CD69 (CD69 molecule)
- CXCL17 (C-X-C motif chemokine ligand 17)
- FEM1A (fem-1 homolog A)
- FNDC4 (fibronectin type III domain containing 4)
- GPR31 (G protein-coupled receptor 31)
- IL4 (interleukin 4)
- LOC607038 (bile acid receptor-like)
- NLRC3 (NLR family CARD domain containing 3)
- NR1H4 (nuclear receptor subfamily 1 group H member 4)
- OTULIN (OTU deubiquitinase with linear linkage specificity)
- TIPE2 (TNF alpha induced protein 8 like 2)
- TNFAIP6 (TNF alpha induced protein 6)

Genes annotated directly: involved in, IBA (8):
TNFAIP3, A0A8I3Q1J0, ACOD1, A0A8I3S791, IL22, NR1H2, UACA, LOC100687968

Further genes annotated to more specific terms (17):
- A0A8I3Q0E9
- CD200 (CD200 molecule)
- CST7 (cystatin F)
- DSG2 (desmoglein 2)
- EXTL3 (exostosin like glycosyltransferase 3)
- IL33 (interleukin 33)
- INS (insulin)
- MKRN2 (makorin ring finger protein 2)
- NLRP3 (NLR family pyrin domain containing 3)
- NLRP6 (NLR family pyrin domain containing 6)
- PSMB4 (proteasome 20S subunit beta 4)
- SELENOS (selenoprotein S)
- STAT3 (signal transducer and activator of transcription 3)
- SYT11 (synaptotagmin 11)
- TAFA3 (TAFA chemokine like family member 3)
- TNFRSF1B (TNF receptor superfamily member 1B)
- TREM2 (triggering receptor expressed on myeloid cells 2)
